# biochanin A

Organism: Homo sapiens
Source: DSigDB
Evidence: PubChem bioassay activity

Targets (22):
- AHR (aryl hydrocarbon receptor): AhR Potency (uM) 5.44827 uM; AhR Potency (uM) 8.37747 uM; Potency 9.6885 uM; Potency 9.7674 uM
- ATAD5 (ATPase family AAA domain containing 5): Potency 9.9597 uM; Potency 23.1093 uM
- CYP1A2 (cytochrome P450 family 1 subfamily A member 2)
- CYP2C19 (cytochrome P450 family 2 subfamily C member 19): Potency 7.9433 uM
- CYP2D6 (cytochrome P450 family 2 subfamily D member 6 (gene/pseudogene)): Potency 31.6228 uM
- CYP3A4 (cytochrome P450 family 3 subfamily A member 4): Potency 19.9526 uM
- DRD5 (dopamine receptor D5)
- ESR1 (estrogen receptor 1): Potency 0.4363 uM; Potency 0.8635 uM; Potency 6.9734 uM; Ratio Potency (uM) 13.3953 uM
- FGF22 (fibroblast growth factor 22)
- MAPK1 (mitogen-activated protein kinase 1): Potency 15.8489 uM
- NFE2L2 (NFE2 like bZIP transcription factor 2): Ratio Potency (uM) 8.63492 uM; Ratio Potency (uM) 17.3692 uM
- NFKB1 (nuclear factor kappa B subunit 1)
- NPC1 (NPC intracellular cholesterol transporter 1): Potency 2.2387 uM
- NR0B1 (nuclear receptor subfamily 0 group B member 1)
- NR1H4 (nuclear receptor subfamily 1 group H member 4)
- NR5A1 (nuclear receptor subfamily 5 group A member 1)
- PPARG (peroxisome proliferator activated receptor gamma)
- RAB9A (RAB9A, member RAS oncogene family): Potency 2.8184 uM
- RELA (RELA proto-oncogene, NF-kB subunit)
- SMN2 (survival of motor neuron 2, centromeric): Potency 17.7828 uM
- STAT1 (signal transducer and activator of transcription 1)
- WEE1 (WEE1 G2 checkpoint kinase)
